# chondrocyte

Organism: Homo sapiens
Source: Harmonizome dataset GeneRIF Biological Term Annotations
Set type: biological term
Association: gene-biological term associations from literature-supported statements describing functions of genes
Measurement: association by literature curation

Cartilage cells. They make the structural components of cartilage. (BRENDA Tissue and Enzyme Source Ontology, BTO_0000249)

Genes (113):
ACAN ACKR5 ADAM12 ADAMTS5 ADAMTS9 ADM AGER AKT1 ALPL ANKH AQP1 ASPN AXIN2 BAG1 BAX BCL2L11 BGN BMP2 BMP4 BMP6 BMP7 CARM1 CAV1 CCN2 CCN4
CCND1 CD151 CD47 CDH2 CHAD CILP COL1A2 COL2A1 COL3A1 COMP CREBBP CRYAB CSNK2A1 CXCL1 CXCL8 CXCR1 DDIT3 DIO2 EFEMP1 EGFR EP300 EPAS1 ESR1 EXT2 FAP
FAS FGF18 FGF23 FGFR3 GADD45B GDF5 HIF1A IGF1 IGFBP5 IHH IL7 ITGA5 ITGB1 JAK3 KL LRP5 MAF MAPK1 MAPK14 MATN3 MBOAT4 MIA MIR146A MIR488 MMP13
MMP7 NANOG PANX3 PPM1D PTH1R PTK2 PTPN1 RAC1 RECK RRM2B RUNX2 S100A11 S100A4 SHOX SIRPA SIRT1 SLC20A1 SMAD3 SMURF2 SOX9 SPRED2 STAT3 SULF1 SULF2 TAC1
TACR1 TGFB1 TGFB2 TGFB3 TGM2 TNC TNF TWIST1 UCMA UCN VIM WNT3A ZNF219
